Organism: Xenopus tropicalis
Source: Alliance of Genome Resources disease annotations
Evidence codes: IEA electronic annotation

Associated genes (1):
- atp8b1 (ATPase phospholipid transporting 8B1): implicated via orthology, IEA based on ATP8B1 (Hsa)

Disease: benign recurrent intrahepatic cholestasis 1
A benign recurrent intrahepatic cholestasis characterized by typically autosomal recessive inheritance that has material basis in mutation in the ATP8B1 gene on chromosome 18q.
Identifier: DOID:0070231
Synonyms: BENIGN RECURRENT INTRAHEPATIC CHOLESTASIS TYPE 1; BRIC1; BRIC type 1; Summerskill syndrome
Parent terms: is a autosomal recessive disease; is a benign recurrent intrahepatic cholestasis
